Cuproptosis drivers, FerrDb: gene and evidence
Organism: Homo sapiens
Each line gives the evidence, then the gene.

Individual gene knockout studies further confirmed that deletion of FDX1 and LIAS conferred resistance to copper-induced cell death (Fig. 3, F and G, and fig. S4, C to K), further strengthening a functional link between FDX1, the protein lipoylation machinery, and copper toxicity [FDX1 promotes Cu+, Cu+ promotes Cuproptosis, FDX1 promotes Protein lipoylation, Protein lipoylation promotes Cuproptosis; validated; PMID 35298263] Cuproptosis induced by METTL16-overexpression were inhibited by FDX1 knockdown (Fig. 3k) [FDX1 promotes Cuproptosis; validated; PMID 37863889] FDX1 enhances endometriosis cell cuproptosis via G6PD-mediated redox homeostasis [FDX1 inhibits G6PD, G6PD inhibits Cuproptosis; validated; PMID 37119432] -> FDX1
Individual gene knockout studies further confirmed that deletion of FDX1 and LIAS conferred resistance to copper-induced cell death (Fig. 3, F and G, and fig. S4, C to K), further strengthening a functional link between FDX1, the protein lipoylation machinery, and copper toxicity [LIAS promotes Cuproptosis; validated; PMID 35298263] -> LIAS
Killing by both compounds was rescued by knockout of seven genes (Fig. 3A, marked in blue), including FDX1 [which encodes a reductase known to reduce Cu2+ to its more toxic form, Cu1+, and to be a direct target of elesclomol (5)] and six genes that encode either components of the lipoic acid pathway [lipolytransferase 1 (LIPT1), lipoyl synthase (LIAS), and dihydrolipoamide dehydrogenase (DLD)] or protein targets of lipoylation [the pyruvate dehydrogenase (PDH) complex, including dihydrolipoamide S-acetyltransferase (DLAT), pyruvate dehydrogenase E1 subunit alpha 1 (PDHA1), and pyruvate dehydrogenase E1 subunit beta (PDHB)] (26) (Fig. 3D) [LIPT1 promotes Cuproptosis; screened; PMID 35298263] -> LIPT1
These observations were validated by an independent knockout screen that focused on 3000 metabolic enzymes (27) (Fig. 3E; fig. S4, A and B; and table S2) [DLD promotes Cuproptosis; validated; PMID 35298263] -> DLD
These observations were validated by an independent knockout screen that focused on 3000 metabolic enzymes (27) (Fig. 3E; fig. S4, A and B; and table S2) [DLAT promotes Cuproptosis; validated; PMID 35298263] DLAT as a Cuproptosis Promoter and a Molecular Target of Elesclomol in Hepatocellular Carcinoma [DLAT promotes Cuproptosis; validated; PMID 37286711] -> DLAT
Killing by both compounds was rescued by knockout of seven genes (Fig. 3A, marked in blue), including FDX1 [which encodes a reductase known to reduce Cu2+ to its more toxic form, Cu1+, and to be a direct target of elesclomol (5)] and six genes that encode either components of the lipoic acid pathway [lipolytransferase 1 (LIPT1), lipoyl synthase (LIAS), and dihydrolipoamide dehydrogenase (DLD)] or protein targets of lipoylation [the pyruvate dehydrogenase (PDH) complex, including dihydrolipoamide S-acetyltransferase (DLAT), pyruvate dehydrogenase E1 subunit alpha 1 (PDHA1), and pyruvate dehydrogenase E1 subunit beta (PDHB)] (26) (Fig. 3D) [PDHA1 promotes Cuproptosis; screened; PMID 35298263] -> PDHA1
Killing by both compounds was rescued by knockout of seven genes (Fig. 3A, marked in blue), including FDX1 [which encodes a reductase known to reduce Cu2+ to its more toxic form, Cu1+, and to be a direct target of elesclomol (5)] and six genes that encode either components of the lipoic acid pathway [lipolytransferase 1 (LIPT1), lipoyl synthase (LIAS), and dihydrolipoamide dehydrogenase (DLD)] or protein targets of lipoylation [the pyruvate dehydrogenase (PDH) complex, including dihydrolipoamide S-acetyltransferase (DLAT), pyruvate dehydrogenase E1 subunit alpha 1 (PDHA1), and pyruvate dehydrogenase E1 subunit beta (PDHB)] (26) (Fig. 3D) [PDHB promotes Cuproptosis; screened; PMID 35298263] -> PDHB
Importantly, ferroptosis, necroptosis, and apoptosis inhibitors did not prevent copper-induced cell death in cells overexpressing SLC31A1 (Fig. 6G and fig. S8, D to F), whereas copper chelators, FDX1 KO, and LIASKOeach partially rescued cells from copper induced cell death (Fig. 6, G andH, and fig. S8, D to G) [SLC31A1 promotes Cu+, Cu+ promotes Cuproptosis; deduced; PMID 35298263] -> SLC31A1
Lactylation of METTL16 promotes cuproptosis via m6A-modification on FDX1 mRNA in gastric cancer [METTL16 promotes FDX1, FDX1 promotes Cuproptosis; validated; PMID 37863889] -> METTL16
Thus, the activation of AMPK contributes to cuproptosis and HMGB1 release [PRKAA2 promotes HMGB1, HMGB1 promotes Cuproptosis; validated; PMID 36211458] -> PRKAA2
